Carfilzomib
Homo sapiens, DSigDB

Evidence: approved drug, ChEMBL activity

Targets (1):
- PSMB5 (proteasome 20S subunit beta 5)
